pseudouridylate synthase activity
Gallus gallus, Gene Ontology annotations

Catalysis of the reaction: D-ribose 5-phosphate + uracil = H2O + pseudouridine 5'-phosphate.

Identifier: GO:0004730
Synonyms: pseudouridine monophosphate synthase activity; pseudouridine-5'-phosphate glycosidase activity
Parent terms: is a hydro-lyase activity
Aspect: molecular function
Evidence codes: IBA biological aspect of ancestor; IEA electronic annotation

Genes annotated directly (1):
- LOC418114 (pseudouridine-5'-phosphate glycosidase-like): enables, IEA; IBA
